Organism: Homo sapiens
Source: Harmonizome dataset GWASdb SNP-Disease Associations
Set type: disease
Association: gene-disease associations by manual GWAS curation
Measurement: genetic association by data aggregation from genome-wide association and other genetic association studies

Genes (233):
KLKB1, IL33R, IL18RAP, IL18R1, SLC9A4, EDN1, NAT8, SLC9A2, IL1R1, IL36R, SLC35F1, CTNNA3, TNNT2, DENND1B, TPD52, CMTM7, CCL28, GRID1, BNC2, CDH15, TMEM232, LINC02915, OTUD7A, NTM, ICA1,
ADAMTS12, MYO5A, SLCO5A1, ATP6V1C2, CADPS, KCNH1, WWOX, GTF2E2, NRG1, NALF1, DRC4, EGFLAM, SLC44A3, ANKRD6, CNTN1, NUGGC, PRTFDC1, COMMD10, GPM6A, DAP, LOC100507053, SHB, ADGRL2, GNA15, AAK1,
KIF13B, PARVA, BCL2, SORCS1, NUP98, ISM1, TUBGCP3, RANBP17, GABRP, EYS, RELN, PRKCE, IFRD1, ZNF213, DLGAP1, CCDC178, USP47, TRIM33, CPM, MC1R, CNGB3, CNOT2, ST8SIA2, GPR137C, SMAD9,
CPNE7, DBN1, SULF2, CCNJL, GPR39, CDKAL1, FOXN3, IGF2BP2, SCIN, BMP6, VSTM1, ATF6, TENM2, TTC6, SFSWAP, FARS2, PTPRD, SYNJ2, BMAL1, LOC100129620, MTUS2, HIBADH, CDH2, CD3E, FOCAD,
RELCH, CAMTA1, CD74, KCNU1, LAMC3, STXBP5, MECOM, UPB1, NCOA7, GPATCH2, CNTN5, ADCY9, CELF2, DOCK2, KCNQ3, CFAP77, PIGN, C7, ANKRD11, ETAA1, FBXL7, HS3ST4, ATE1, TGFBR3, TNS1,
ITPR1, GLI3, CLU, ARVCF, IMMP2L, SLC6A19, POU2AF1, GRIN2B, KIRREL3, ARSG, LRRC69, ANO4, DOCK8, STRN3, HCFC2, ACO1, ANPEP, E2F3, SERPINE3, BIVM, CASC15, BMPER, NLRP4, SPEN, ATXN1,
CRNKL1, NALCN, RPS6KA2, GABRB2, ERICH3, LMNTD1, STXBP6, PLCL2, LOC100652894, NDUFB10, DOCK9, CHRNA6, KDM4C, ADAM19, NEDD4, CDH13, SMYD3, NIPAL4, USP22, SDK1, PPP2R2B, KIAA1217, AK5, TRAPPC11, PPP1R9B,
ADGRE1, LARGE1, STAMBPL1, PRDM7, ROR1, FGF14, ARHGAP15, FHIT, CDC42BPA, MPPED2, SERAC1, RGS5, PLXDC2, NXPH2, FRMD6, AHCYL2, PTHLH, PPP4R3A, LIFR, ERC2, LYST, RHBDL1, DCLK2, SIPA1L3, ZNF451,
SGCD, RASGEF1C, AKAP7, TRAPPC9, OSM, MOB3B, GRID2, GAP43, SRFBP1, NLRP9, STK32A, DCBLD1, NMNAT2, SYCP1, NVL, LMTK1, JADE2, SDF2L1, RCL1, DLG2, PAPPA, ANK2, CFAP65, IQSEC3, MYO16,
FAM135B, MUC16, SHC4, TBC1D5, APPBP2, VWA3B, CDH10, ARHGEF28

Gene list: congestive heart failure
Heart failure caused by dysfunction of the MYOCARDIUM, leading to defective cardiac emptying (contraction) or filling (relaxation).. Failure of the heart to pump a sufficient amount of blood to meet the needs of the body tissues, resulting in tissue congestion and edema. Signs and symptoms include shortness of breath, pitting edema, enlarged tender liver, engorged neck veins, and pulmonary rales.|Heart failure involving the LEFT VENTRICLE.|Heart failure involving the RIGHT VENTRICLE.|A heterogeneous condition in which the heart is unable to pump out sufficient blood to meet the metabolic need of the body. Heart failure can be caused by structural defects, functional abnormalities (VENTRICULAR DYSFUNCTION), or a sudden overload beyond its capacity. Chronic heart failure is more common than acute heart failure which results from sudden insult to cardiac function, such as MYOCARDIAL INFARCTION.|1. inadequacy of the heart so that as a pump it fails to maintain the circulation of blood, with the result that congestion and edema develop in the tissues; SEE ALSO forward heart failure, backward heart failure, right ventricular failure, left ventricular failure. SYN cardiac failure, cardiac insufficiency, congestive heart failure, myocardial insufficiency. 2. resulting clinical syndromes including shortness of breath, pitting edema, enlarged tender liver, engorged neck veins, and pulmonary rales in various combinations.|Heart failure accompanied by EDEMA, such as swelling of the legs and ankles and congestion in the lungs. (Experimental Factor Ontology, EFO_0000373)
Link: http://jjwanglab.org/gwasdb/gwasdb2/gwasdb2/go_trait/DOID:6000
